Set: Osteochondritis dissecans
Species: Homo sapiens
Database: Enrichr library Jensen DISEASES
Set type: genes associated with a disease
Resource: http://diseases.jensenlab.org/

Genes (12):
AOAH, CGAS, COL9A1, COL9A2, COL9A3, GALNT13, NOTCH1, PABPC5, SCLY, SLC1A1, SLITRK1, XIRP2
